Organism: Nakaseomyces glabratus CBS 138
Source: Gene Ontology annotations
Aspect: biological process
Evidence codes: IEA electronic annotation

Genes annotated directly (3):
- CAGL0C00473g: acts upstream of or within, IEA
- CAGL0D02244g: acts upstream of or within, IEA
- CAGL0H07535g: acts upstream of or within, IEA

GO term: positive regulation of initiation of premeiotic DNA replication
Any process that activates or increases the frequency, rate or extent of initiation of premeiotic DNA replication.
Identifier: GO:1904514
Synonyms: positive regulation of premeiotic DNA replication initiation; up regulation of initiation of premeiotic DNA replication; up regulation of premeiotic DNA replication initiation; up-regulation of initiation of premeiotic DNA replication; up-regulation of premeiotic DNA replication initiation; upregulation of initiation of premeiotic DNA replication
Parent terms: is a positive regulation of nuclear cell cycle DNA replication; is a positive regulation of DNA-templated DNA replication initiation; is a regulation of initiation of premeiotic DNA replication; is a positive regulation of reproductive process
Regulates: positively regulates meiotic DNA replication initiation
